Organism: Homo sapiens
Source: GTRD 20.06 (part 6 of 8)
Method: at least one ChIP-seq meta-cluster of the factor in the promoter, -1000 to +100 bp from the transcription start site

Bound genes, continued:
LRRC8A, LRRC8B, LRRC8C, LRRC8C-DT, LRRC8D, LRRC8E, LRRCC1, LRRD1, LRRFIP1, LRRFIP2, LRRIQ1, LRRIQ3, LRRK1, LRRK2, LRRN1, LRRN3, LRRN4, LRRTM3, LRRTM4, LRRTM4-AS1, LRSAM1, LRTM2, LRWD1, LSG1, LSM1,
LSM10, LSM11, LSM12, LSM14A, LSM14B, LSM2, LSM3, LSM4, LSM5, LSM6, LSM7, LSM8, LSMEM1, LSP1, LSP1P4, LSR, LSS, LTA, LTA4H, LTAP1, LTB4R, LTB4R2, LTBP1, LTBP2, LTBP3,
LTBP4, LTBR, LTC4S, LTN1, LTO1, LTV1, LUC7L, LUC7L2, LUC7L3, LUCAT1, LURAP1, LURAP1L, LURAP1L-AS1, LUZP1, LVRN, LXN, LY6E, LY6G5B, LY6G5C, LY6G6D, LY6H, LY6K, LY6S-AS1, LY75, LY75-CD302,
LY86, LY86-AS1, LY9, LYAR, LYL1, LYN, LYNX1, LYPD1, LYPD3, LYPD4, LYPD5, LYPD6, LYPLA1, LYPLA2, LYPLAL1, LYPLAL1-DT, LYRM1, LYRM2, LYRM4, LYRM7, LYRM9, LYSET, LYSMD1, LYSMD2, LYSMD3,
LYSMD4, LYST, LYZ, LZIC, LZTFL1, LZTR1, LZTS1, LZTS2, LZTS3, M6PR, MAB21L3, MAB21L4, MACC1, MACC1-AS1, MACF1, MACIR, MACO1, MACROD1, MACROD2, MACROH2A1, MACROH2A2, MAD1L1, MAD2L1, MAD2L1BP, MAD2L2,
MADCAM1, MADD, MADD-AS1, MAEA, MAEL, MAF, MAF1, MAFA, MAFB, MAFF, MAFG, MAFG-AS1, MAFK, MAFTRR, MAG, MAGEA12, MAGEB2, MAGEB3, MAGED1, MAGED2, MAGEE1, MAGEF1, MAGEH1, MAGEL2, MAGI1,
MAGI2, MAGI2-AS3, MAGI3, MAGIX, MAGOH, MAGOH-DT, MAGOHB, MAGT1, MAHAC, MAIP1, MAJIN, MAK16, MAL2, MALAT1, MALL, MALRD1-AS1, MALSU1, MALT1, MALT1-AS1, MAMDC4, MAML1, MAML2, MAML3, MAMLD1, MAN1A1,
MAN1A2, MAN1B1, MAN1B1-DT, MAN1C1, MAN2A1, MAN2A2, MAN2B1, MAN2B2, MAN2C1, MANBA, MANBAL, MANCR, MANEA, MANEA-DT, MANEAL, MANF, MANSC1, MAOA, MAP1A, MAP1B, MAP1LC3A, MAP1LC3B, MAP1LC3B2, MAP1LC3C, MAP1S,
MAP2, MAP2K1, MAP2K2, MAP2K3, MAP2K4, MAP2K4P1, MAP2K5, MAP2K5-DT, MAP2K6, MAP2K7, MAP3K1, MAP3K10, MAP3K11, MAP3K12, MAP3K13, MAP3K14, MAP3K19, MAP3K2, MAP3K2-DT, MAP3K20, MAP3K21, MAP3K3, MAP3K4, MAP3K4-AS1, MAP3K5,
MAP3K6, MAP3K7, MAP3K7CL, MAP3K8, MAP3K9, MAP3K9-DT, MAP4, MAP4K1, MAP4K1-AS1, MAP4K2, MAP4K3, MAP4K3-DT, MAP4K4, MAP4K5, MAP6, MAP6D1, MAP7, MAP7-AS1, MAP7D1, MAP7D3, MAPDA, MAPK1, MAPK10, MAPK11, MAPK12,
MAPK13, MAPK14, MAPK15, MAPK1IP1L, MAPK3, MAPK6, MAPK6-DT, MAPK7, MAPK8, MAPK8IP1, MAPK8IP2, MAPK8IP3, MAPK9, MAPK9-DT, MAPKAP1, MAPKAPK3, MAPKAPK5, MAPKAPK5-AS1, MAPKBP1, MAPRE1, MAPRE2, MAPRE3, MAPT, MAPT-IT1, MARCHF1,
MARCHF10, MARCHF11, MARCHF2, MARCHF3, MARCHF4, MARCHF5, MARCHF6, MARCHF6-DT, MARCHF7, MARCHF8, MARCHF9, MARCKS, MARCKSL1, MARF1, MARK1, MARK2, MARK3, MARK4, MARS1, MARS2, MARVELD1, MARVELD2, MARVELD3, MASCRNA, MASP1,
MASP2, MAST1, MAST2, MAST3, MAST4, MASTL, MAT1A, MAT2A, MAT2B, MATCAP1, MATCAP2, MATK, MATN1, MATN1-AS1, MATN2, MATR3, MAU2, MAVS, MAX, MAZ, MB, MB21D2, MBD1, MBD2, MBD3,
MBD3L1, MBD4, MBD5, MBD6, MBIP, MBL1P, MBL2, MBLAC1, MBLAC2, MBNL1, MBNL1-AS1, MBNL2, MBNL3, MBOAT1, MBOAT2, MBOAT7, MBP, MBTD1, MBTPS1, MBTPS2, MC1R, MC3R, MC5R, MCAM, MCAT,
MCC, MCCC1, MCCC2, MCEE, MCEMP1, MCF2L, MCF2L2, MCFD2, MCHR1, MCHR2-AS1, MCIDAS, MCL1, MCM10, MCM2, MCM3, MCM3AP, MCM3AP-AS1, MCM4, MCM5, MCM6, MCM7, MCM8, MCM8-AS1, MCM9, MCMBP,
MCOLN1, MCOLN2, MCOLN3, MCPH1, MCPH1-DT, MCRIP1, MCRIP2, MCRS1, MCTP1, MCTP2, MCTS1, MCTS2, MCU, MCUB, MCUR1, MDC1, MDFI, MDFIC, MDGA1, MDH1, MDH1B, MDH2, MDK, MDM2, MDM4,
MDN1, MDP1, ME1, ME2, ME3, MEA1, MEAF6, MEAK7, MECOM, MECP2, MECR, MED1, MED10, MED11, MED12, MED12L, MED13, MED13L, MED14, MED15, MED16, MED17, MED18, MED19, MED20,
MED21, MED22, MED23, MED24, MED25, MED26, MED27, MED28, MED28-DT, MED29, MED30, MED31, MED4, MED6, MED7, MED8, MED9, MEF2A, MEF2C, MEF2C-AS1, MEF2C-AS2, MEF2D, MEFV, MEG3, MEGF10,
MEGF11, MEGF6, MEGF8, MEGF9, MEIG1, MEIOB, MEIS1, MEIS2, MEIS3, MEIS3P2, MELK, MELTF, MELTF-AS1, MEMO1, MEMO1P4, MEN1, MEP1B, MEPCE, MERTK, MESD, MESP1, MESP2, MEST, MET, METAP1,
METAP1D, METAP2, Metazoa_SRP, METRN, METRNL, METTL1, METTL13, METTL14, METTL14-DT, METTL15, METTL16, METTL17, METTL18, METTL21A, METTL22, METTL23, METTL25, METTL25B, METTL26, METTL27, METTL2A, METTL2B, METTL3, METTL4, METTL5,
METTL6, METTL8, METTL9, MEX3A, MEX3B, MEX3C, MEX3D, MFAP2, MFAP3, MFAP4, MFF, MFF-DT, MFGE8, MFHAS1, MFN1, MFN2, MFNG, MFSD1, MFSD11, MFSD12, MFSD2A, MFSD2B, MFSD6, MFSD8, MGA,
MGAM, MGAM2, MGAT1, MGAT2, MGAT3, MGAT3-AS1, MGAT4A, MGAT4B, MGAT4C, MGAT5, MGAT5B, MGC12916, MGC16275, MGLL, MGME1, MGMT, MGP, MGRN1, MGST2, MGST3, MHENCR, MIA2, MIA2-AS1, MIA3, MIAT,
MIATNB, MIB1, MIB2, MICA, MICA-AS1, MICAL1, MICAL2, MICAL3, MICALL1, MICALL2, MICB, MICOS10, MICOS10-DT, MICOS13, MICU1, MICU2, MICU3, MID1, MID1IP1, MID2, MIDEAS, MIDEAS-AS1, MIDN, MIEF1, MIEF2,
MIEN1, MIER1, MIER2, MIER3, MIF, MIF4GD, MIF4GD-DT, MIGA1, MIGA2, MIIP, MILIP, MILR1, MIMS1, MIMS2, MIMT1, MINCR, MINDY1, MINDY2, MINDY2-DT, MINDY3, MINDY4, MINK1, MINPP1, MIOS, MIPEP,
MIPEPP3, MIPOL1, MIR1-1HG, MIR100HG, MIR101-2, MIR1179, MIR1197, MIR1205, MIR1207, MIR1208, MIR1224, MIR1226, MIR1238, MIR124-1HG, MIR124-2, MIR124-2HG, MIR124-3, MIR1245B, MIR1253, MIR1255B1, MIR1258, MIR125B1, MIR1282, MIR1286, MIR1289-1,
MIR1293, MIR1302-3, MIR130AHG, MIR132, MIR1322, MIR135B, MIR137HG, MIR138-1, MIR141, MIR142HG, MIR146B, MIR1470, MIR148A, MIR148B, MIR150, MIR153-1, MIR1537, MIR1538, MIR17HG, MIR181A1, MIR181A2HG, MIR184, MIR191, MIR1915, MIR1915HG,
MIR193A, MIR193B, MIR193BHG, MIR194-2HG, MIR199A1, MIR199A2, MIR199B, MIR200C, MIR203A, MIR210, MIR210HG, MIR2113, MIR2113HG, MIR212, MIR219A1, MIR219A2HG, MIR223HG, MIR2276, MIR22HG, MIR23A, MIR27A, MIR27B, MIR300, MIR301B, MIR3065,
MIR3124, MIR3130-1, MIR3131, MIR3132, MIR3137, MIR3142HG, MIR3143, MIR3153, MIR3154, MIR3155A, MIR3155B, MIR3161, MIR3162, MIR3176, MIR3178, MIR3180-4, MIR3180-5, MIR3181, MIR3185, MIR3186, MIR3187, MIR3188, MIR3189, MIR3190, MIR3193,
MIR3195, MIR3199-2, MIR31HG, MIR320A, MIR323A, MIR335, MIR338, MIR345, MIR34AHG, MIR34C, MIR3611, MIR3613, MIR3621, MIR3649, MIR3651, MIR3659, MIR3659HG, MIR3661, MIR3662, MIR3663, MIR3667HG, MIR3678, MIR3680-1, MIR3681HG, MIR375,
MIR378A, MIR378D2HG, MIR380, MIR3912, MIR3913-1, MIR3923, MIR3926-2, MIR3928, MIR3936HG, MIR3939, MIR3945HG, MIR3973, MIR422A, MIR425, MIR4254, MIR4258, MIR4285, MIR4288, MIR4289, MIR4300HG, MIR4310, MIR4311, MIR4312, MIR4323, MIR4421,
MIR4422, MIR4422HG, MIR4425, MIR4434, MIR4435-2HG, MIR4437, MIR4441, MIR4449, MIR4453HG, MIR4458HG, MIR4466, MIR4470, MIR4479, MIR4482, MIR4487, MIR4492, MIR4493, MIR4500HG, MIR4505, MIR4507, MIR4512, MIR4513, MIR4514, MIR4515, MIR4519,
MIR451B, MIR4521, MIR4522, MIR4525, MIR4530, MIR4531, MIR4536-1, MIR4537, MIR4538, MIR4539, MIR4634, MIR4638, MIR4639, MIR4644, MIR4646, MIR4650-1, MIR4650-2, MIR4653, MIR4655, MIR4659B, MIR4664, MIR4665, MIR4669, MIR4672, MIR4673,
MIR4674, MIR4679-1, MIR4681, MIR4684, MIR4685, MIR4690, MIR4692, MIR4705, MIR4706, MIR4715, MIR4716, MIR4719, MIR4726, MIR4727, MIR4729, MIR4733, MIR4733HG, MIR4734, MIR4735, MIR4736, MIR4740, MIR4754, MIR4757, MIR4766, MIR4767,
MIR4769, MIR4795, MIR488, MIR4999, MIR5008, MIR505, MIR5087, MIR5088, MIR5089, MIR5091, MIR5093, MIR5188, MIR5194, MIR5195, MIR526A2, MIR548AL, MIR548AQ, MIR548AW, MIR548H2, MIR548H3, MIR548H4, MIR548O2, MIR549A, MIR5588, MIR563,
MIR567, MIR5680, MIR5687, MIR5689HG, MIR5690, MIR5695, MIR5696, MIR5700, MIR5702, MIR5707, MIR5708, MIR574, MIR584, MIR6068, MIR607, MIR6080, MIR6089, MIR6090, MIR6131, MIR615, MIR618, MIR634, MIR638, MIR640, MIR641,
MIR647, MIR6504, MIR6507, MIR6508, MIR6515, MIR657, MIR659, MIR6726, MIR6728, MIR6735, MIR6737, MIR6747, MIR6775, MIR6780B, MIR6781, MIR6790, MIR6797, MIR6799, MIR6821, MIR6828, MIR6833, MIR6835, MIR6839, MIR6853, MIR6860,
MIR6864, MIR6865, MIR6892, MIR7-2, MIR7-3, MIR7-3HG, MIR7152, MIR7153, MIR7155, MIR758, MIR759, MIR760, MIR762, MIR762HG, MIR7845, MIR7849, MIR7850, MIR7854, MIR7974, MIR7977, MIR8053, MIR8063, MIR8089, MIR9-1HG, MIR9-3HG,
MIR933, MIR942, MIR99AHG, MIRLET7A1, MIRLET7A1HG, MIRLET7F1, MIRLET7I, MIRLET7IHG, MIS12, MIS18A, MIS18BP1, MISFA, MISO1, MISP3, MITD1, MITF, MIX23, MKI67, MKKS, MKLN1, MKLN1-AS, MKNK1, MKNK2, MKRN1, MKRN2,
MKRN3, MKS1, MKX, MLEC, MLF1, MLF1-DT, MLF2, MLH1, MLH3, MLKL, MLLT1, MLLT10, MLLT3, MLLT6, MLN, MLPH, MLST8, MLX, MLXIP, MLXIPL, MLYCD, MMAB, MMACHC, MMACHCP1, MMADHC,
MMD, MMD2, MME, MMEL1, MMP11, MMP15, MMP16, MMP17, MMP2, MMP20, MMP24, MMP24OS, MMP25, MMP28, MMRN1, MMRN2, MMS19, MMS22L, MMUT, MN1, MNAT1, MND1, MNDA, MNMIP1, MNS1,
MNT, MNX1, MNX1-AS2, MOAP1, MOB1A, MOB1B, MOB3A, MOB3B, MOB3C, MOB4, MOCOS, MOCS1, MOCS2, MOCS2-DT, MOCS3, MOGAT1, MOGAT3, MOGS, MOK, MON1A, MON1B, MON2, MORC1, MORC2, MORC2-AS1,
MORC3, MORC4, MORF4L1, MORF4L2, MORN1, MORN2, MORN4, MORN5, MOSMO, MOSPD1, MOSPD2, MOSPD3, MOV10, MOV10L1, MOXD1, MPC1, MPC2, MPDU1, MPDU1-AS1, MPDZ, MPG, MPHOSPH10, MPHOSPH6, MPHOSPH8, MPHOSPH9,
MPI, MPLKIP, MPND, MPO, MPP1, MPP2, MPP3, MPP7, MPPE1, MPPED2, MPRIP, MPST, MPV17, MPV17L, MPV17L2, MPZ, MPZL1, MPZL2, MPZL3, MR1, MRAP, MRAP2, MRAS, MRC2, MRE11,
MREG, MRFAP1, MRFAP1L1, MRFAP1L2, MRGBP, MRGPRF, MRGPRG-AS1, MRGPRX3, MRI1, MRM1, MRM2, MRM3, MRNIP, MRNIP-DT, MRO, MROCKI, MROH1, MROH2B, MROH3P, MROH5, MROH6, MROH7, MROH8, MRPL1, MRPL10,
MRPL11, MRPL12, MRPL13, MRPL14, MRPL15, MRPL16, MRPL17, MRPL18, MRPL19, MRPL2, MRPL20, MRPL20-AS1, MRPL21, MRPL22, MRPL24, MRPL27, MRPL28, MRPL2P1, MRPL3, MRPL30, MRPL32, MRPL33, MRPL34, MRPL35, MRPL36,
MRPL37, MRPL38, MRPL39, MRPL4, MRPL40, MRPL41, MRPL42, MRPL42P6, MRPL43, MRPL44, MRPL45, MRPL46, MRPL47, MRPL48, MRPL49, MRPL50, MRPL51, MRPL52, MRPL53, MRPL54, MRPL55, MRPL57, MRPL58, MRPL9, MRPS10,
MRPS11, MRPS12, MRPS14, MRPS15, MRPS16, MRPS17, MRPS18A, MRPS18B, MRPS18C, MRPS2, MRPS21, MRPS22, MRPS23, MRPS24, MRPS25, MRPS27, MRPS28, MRPS30, MRPS30-DT, MRPS31, MRPS31P5, MRPS33, MRPS34, MRPS35, MRPS5,
MRPS6, MRPS7, MRPS9, MRPS9-AS1, MRRF, MRS2, MRTFA, MRTFB, MRTO4, MS4A1, MS4A14, MS4A6E, MS4A7, MSANTD1, MSANTD2, MSANTD2-AS1, MSANTD3, MSANTD4, MSC, MSC-AS1, MSH2, MSH3, MSH4, MSH5, MSH5-SAPCD1,
MSH6, MSI1, MSI2, MSL1, MSL2, MSL3, MSL3P1, MSMB, MSMO1, MSMP, MSN, MSRA, MSRB1, MSRB2, MSRB3, MST1, MST1L, MST1R, MSTO1, MSX1, MSX2, MT-ATP6, MT-ATP8, MT-CO1, MT-CO2,
MT-CO3, MT-CYB, MT-ND1, MT-ND2, MT-ND3, MT-ND4, MT-ND4L, MT-ND5, MT-ND6, MT-RNR1, MT-RNR2, MT-TA, MT-TC, MT-TD, MT-TE, MT-TF, MT-TG, MT-TH, MT-TI, MT-TK, MT-TL1, MT-TL2, MT-TM, MT-TN, MT-TP,
MT-TQ, MT-TR, MT-TS1, MT-TS2, MT-TT, MT-TV, MT-TW, MT-TY, MT1A, MT1E, MT1F, MT1G, MT1X, MT2A, MTA1, MTA2, MTA3, MTAP, MTARC1, MTARC2, MTATP6P20, MTBP, MTCH1, MTCH2, MTCL1,
MTCL2, MTCL3, MTCO1P51, MTCO3P12, MTCO3P47, MTCP1, MTDH, MTERF1, MTERF2, MTERF3, MTERF4, MTF1, MTF2, MTFMT, MTFR1, MTFR1L, MTFR2, MTG1, MTG2, MTHFD1, MTHFD1L, MTHFD2, MTHFD2L, MTHFD2P1, MTHFR,
MTHFS, MTHFSD, MTIF2, MTIF3, MTLN, MTM1, MTMR1, MTMR10, MTMR11, MTMR12, MTMR14, MTMR2, MTMR3, MTMR4, MTMR7, MTMR8, MTMR9, MTMR9LP, MTNAP1, MTND1P14, MTND1P15, MTND4P22, MTND5P11, MTND6P4, MTNR1B,
MTO1, MTOR, MTOR-AS1, MTPAP, MTPN, MTR, MTRES1, MTREX, MTRF1, MTRF1L, MTRFR, MTRR, MTSS1, MTSS2, MTTP, MTURN, MTUS1, MTUS1-DT, MTUS2, MTX1, MTX2, MTX3, MUC1, MUC12, MUC12-AS1,
MUC17, MUC20, MUC3A, MUC5B, MUC6, MUC7, MUCL1, MUCL3, MUL1, MUS81, MUSK, MUTYH, MVB12A, MVB12B, MVD, MVK, MVP, MX1, MX2, MXD1, MXD3, MXD4, MXI1, MXRA5, MXRA7,
MXRA8, MYADM, MYADML, MYB, MYBBP1A, MYBL1, MYBL2, MYBPC1, MYBPC2, MYBPHL, MYC, MYCBP, MYCBP2, MYCBP2-AS1, MYCBPAP, MYCL, MYCN, MYCNOS, MYCT1, MYD88, MYDGF, MYEF2, MYEOV, MYG1, MYH10,
MYH11, MYH13, MYH14, MYH9, MYH9-DT, MYL11, MYL12-AS1, MYL12A, MYL12B, MYL4, MYL5, MYL6, MYL6B, MYL6B-AS1, MYLIP, MYLK, MYLK2, MYLK3, MYLK4, MYNN, MYO10, MYO15A, MYO15B, MYO18A, MYO18B,
MYO19, MYO1A, MYO1B, MYO1B-AS1, MYO1C, MYO1D, MYO1E, MYO1F, MYO1G, MYO3A, MYO3B-AS1, MYO5A, MYO5C, MYO6, MYO7A, MYO9A, MYO9B, MYOCD, MYOCOS, MYOF, MYOM1, MYOM2, MYOM3, MYORG, MYOZ1,
MYOZ3, MYPOP, MYRF, MYRFL, MYRIP, MYSM1, MYT1, MYT1L, MYZAP, MZF1, MZT1, MZT2A, MZT2B, N4BP1, N4BP2, N4BP2L1, N4BP2L2, N4BP3, NAA10, NAA15, NAA16, NAA20, NAA25, NAA30, NAA35,
NAA38, NAA40, NAA50, NAA50P2, NAA60, NAA80, NAALADL2, NAB1, NAB2, NABP1, NABP2, NACA, NACA4P, NACAD, NACC1, NACC2, NADK, NADK2, NADSYN1, NAE1, NAF1, NAGA, NAGK, NAGLU, NAGPA,
NAGPA-AS1, NAGS, NAIF1, NALCN, NALF1, NALF2, NALT1, NAMPT, NAMPT-AS1, NANOG, NANOS1, NANOS3, NANP, NANS, NAP1L1, NAP1L3, NAP1L4, NAPA, NAPB, NAPEPLD, NAPG, NAPRT, NAPSA, NAPSB, NARF,
NARF-AS2, NARS1, NARS2, NASP, NAT1, NAT10, NAT14, NAT16, NAT2, NAT9, NATD1, NAV1, NAV2, NAV2-AS3, NAV2-AS4, NAV3, NAXD, NAXE, NBAS, NBDY, NBEA, NBEAL1, NBEAL2, NBEAP4, NBN,
NBPF1, NBPF11, NBPF12, NBPF14, NBPF15, NBPF19, NBPF25P, NBPF3, NBPF9, NBR1, NBR2, NCALD, NCAM1, NCAM1-AS2, NCAM2, NCAN, NCAPD2, NCAPD3, NCAPG, NCAPG2, NCAPH, NCAPH2, NCBP1, NCBP2, NCBP2AS2,
NCBP2L, NCBP3, NCDN, NCEH1, NCF2, NCF4, NCK1, NCK1-DT, NCK2, NCKAP1, NCKAP1L, NCKAP5, NCKAP5L, NCKIPSD, NCLN, NCMAP, NCOA1, NCOA2, NCOA3, NCOA4, NCOA5, NCOA5LP, NCOA6, NCOA7, NCOR1,
NCOR2, NCR3, NCR3LG1, NCSTN, NDC1, NDC80, NDE1, NDEL1, NDFIP1, NDFIP2, NDFIP2-AS1, NDN, NDNF, NDOR1, NDP, NDRG1, NDRG2, NDRG3, NDRG4, NDST1, NDST2, NDST3, NDST4, NDUFA1, NDUFA10,
NDUFA11, NDUFA12, NDUFA13, NDUFA2, NDUFA3, NDUFA5, NDUFA6, NDUFA6-DT, NDUFA7, NDUFA8, NDUFA9, NDUFAB1, NDUFAF1, NDUFAF2, NDUFAF3, NDUFAF4, NDUFAF5, NDUFAF6, NDUFAF7, NDUFAF8, NDUFB1, NDUFB10, NDUFB11, NDUFB2, NDUFB2-AS1,
NDUFB3, NDUFB4, NDUFB5, NDUFB5P2, NDUFB6, NDUFB7, NDUFB8, NDUFB9, NDUFC1, NDUFC2, NDUFC2-KCTD14, NDUFS1, NDUFS2, NDUFS3, NDUFS4, NDUFS5, NDUFS6, NDUFS7, NDUFS8, NDUFV1, NDUFV1-DT, NDUFV2, NDUFV2-AS1, NDUFV3, NEAT1,
NEB, NEBL, NECAB2, NECAB3, NECAP1, NECAP2, NECTIN1, NECTIN2, NECTIN3, NECTIN4, NEDD1, NEDD4, NEDD4L, NEDD8, NEDD8-MDP1, NEDD9, NEFH, NEFL, NEFM, NEIL1, NEIL2, NEIL3, NEK1, NEK10, NEK11,
NEK2, NEK2-DT, NEK3, NEK4, NEK5, NEK6, NEK7, NEK8, NEK9, NELFA, NELFB, NELFCD, NELFE, NELL2, NEMF, NEMP1, NEMP2, NEMP2-DT, NENF, NENFP3, NEO1, NEPRO-AS1, NES, NET1, NETO2,
NEU1, NEU3, NEU4, NEUID, NEURL1, NEURL1-AS1, NEURL2, NEURL3, NEURL4, NEUROD1, NEUROD4, NEUROG2, NEXMIF, NEXN, NF1, NF1P6, NF2, NFASC, NFAT5, NFATC1, NFATC2, NFATC2IP, NFATC2IP-AS1, NFATC3, NFATC4,
NFE2, NFE2L1, NFE2L1-DT, NFE2L2, NFE2L3, NFE4, NFIA, NFIB, NFIC, NFIL3, NFIX, NFKB1, NFKB2, NFKBIA, NFKBIB, NFKBID, NFKBIE, NFKBIL1, NFKBIZ, NFRKB, NFS1, NFU1, NFX1, NFXL1, NFYA,
NFYB, NFYC, NGDN, NGEF, NGFR, NGLY1, NGRN, NHEJ1, NHERF1, NHERF2, NHLRC1, NHLRC2, NHLRC3, NHLRC4, NHP2, NHSL1, NHSL2, NHSL3, NIBAN1, NIBAN2, NIBAN3, NICN1, NICOL1, NID1, NIF3L1,
NIFK, NIFK-AS1, NIM1K, NIN, NINJ2, NINJ2-AS1, NIP7, NIPA1, NIPA2, NIPAL1, NIPAL2, NIPAL3, NIPBL, NIPSNAP1, NIPSNAP2, NIPSNAP3A, NISCH, NIT1, NIT2, NKAIN1, NKAIN2, NKAIN3, NKAIN4, NKAP, NKAPD1,
NKAPP1, NKD1, NKD2, NKG7, NKILA, NKIRAS1, NKIRAS2, NKPD1, NKRF, NKTR, NKX1-1, NKX2-2, NLE1, NLGN1, NLGN2, NLK, NLN, NLRC4, NLRC5, NLRP1, NLRP12, NLRP14, NLRP3, NLRP6, NLRX1,
NMB, NMBR, NMD3, NME1, NME1-NME2, NME2, NME3, NME4, NME5, NME6, NME7, NME9, NMNAT1, NMNAT2, NMRAL1, NMRAL2P, NMRK1, NMRK2, NMS, NMT1, NMT2, NMU, NMUR1, NNAT, NNMT,
NNT, NOA1, NOAZFP, NOB1, NOC2L, NOC3L, NOC4L, NOCT, NOD1, NOD2, NOG, NOL10, NOL11, NOL12, NOL3, NOL4L, NOL4L-DT, NOL6, NOL7, NOL8, NOL9, NOLC1, NOM1, NONO, NOP10,
NOP14, NOP16, NOP2, NOP53, NOP56, NOP58, NOP9, NOPCHAP1, NORAD, NOS1, NOS1AP, NOS2, NOS2P3, NOS2P4, NOS3, NOSIP, NOSTRIN, NOTCH1, NOTCH2P1, NOTCH4, NOTUM, NOVA1, NOVA1-DT, NOX1, NOX4,
NOX4P1, NOX5, NOXA1, NOXO1, NPAS1, NPAS2, NPAS3, NPAS4, NPAT, NPB, NPBWR1, NPC1, NPC1L1, NPC2, NPDC1, NPEPPS, NPEPPSP1, NPHP1, NPHP3, NPHP3-ACAD11, NPHP3-AS1, NPHP4, NPHS1, NPIPB2, NPL,
NPLOC4, NPM1, NPM2, NPM3, NPNT, NPPA, NPPA-AS1, NPPB, NPPC, NPR1, NPR3, NPRL2, NPRL3, NPTN, NPTX1, NPTX2, NPTXR, NPW, NPY1R, NPY2R, NQO1, NQO1-AS1, NQO1-DT, NQO2, NQO2-AS1,
NR0B1, NR0B2, NR1D1, NR1D2, NR1H2, NR1H3, NR1H4, NR1I3, NR2C1, NR2C2, NR2C2AP, NR2E1, NR2F1, NR2F1-AS1, NR2F2, NR2F2-AS1, NR2F6, NR3C1, NR3C2, NR4A1, NR4A1AS, NR4A2, NR4A3, NR5A1, NR5A2,
NR6A1, NRAD1, NRARP, NRAS, NRAV, NRBF2, NRBP1, NRBP2, NRCAM, NRDC, NRDE2, NREP, NRF1, NRG1, NRG1-IT1, NRG2, NRG3, NRG4, NRIP1, NRIP2, NRIP3, NRIP3-DT, NRL, NRM, NRN1,
NRN1L, NRP1, NRP2, NRROS, NRSN1, NRSN2, NRSN2-AS1, NRTN, NRXN1, NRXN1-DT, NRXN2, NRXN3, NSA2, NSD1, NSD2, NSD3, NSDHL, NSF, NSFL1C, NSG1, NSG2, NSL1, NSMAF, NSMCE1, NSMCE1-DT,
NSMCE2, NSMCE3, NSMCE4A, NSMF, NSRP1, NSUN2, NSUN3, NSUN4, NSUN5, NSUN6, NSUN7, NT5C, NT5C1A, NT5C2, NT5C3A, NT5C3B, NT5DC1, NT5DC2, NT5DC3, NT5DC4, NT5E, NT5M, NTAN1, NTAQ1, NTF3,
NTHL1, NTM, NTM-AS3, NTMT1, NTMT2, NTN1, NTN4, NTNG1, NTPCR, NTRAS, NTRK1, NTRK2, NTS, NTSR1, NTSR2, NUAK1, NUAK2, NUB1, NUBP2, NUBPL, NUCB1, NUCB1-AS1, NUCB2, NUCKS1, NUCKS1P1,
NUCLEOLIN, NUDC, NUDCD1, NUDCD2, NUDCD3, NUDT1, NUDT10, NUDT12, NUDT13, NUDT14, NUDT15, NUDT16, NUDT16-DT, NUDT16L1, NUDT16L2P, NUDT17, NUDT18, NUDT19, NUDT2, NUDT21, NUDT22, NUDT3, NUDT4, NUDT5, NUDT6,
NUDT7, NUDT8, NUDT9, NUF2, NUFIP1, NUFIP2, NUGGC, NUMA1, NUMA1-AS1, NUMBL, NUP107, NUP133, NUP153, NUP155, NUP160, NUP188, NUP205, NUP210, NUP210P1, NUP214, NUP35, NUP37, NUP42, NUP43, NUP50,
NUP50-DT, NUP54, NUP58, NUP62, NUP62CL, NUP85, NUP88, NUP93, NUP93-DT, NUP98, NUPR1, NUS1, NUSAP1, NUTF2, NUTM1, NUTM2A-AS1, NUTM2B-AS1, NVL, NWD1, NXF1, NXN, NXNL1, NXNL2, NXPE3, NXPH1,
NXPH3, NXT1, NXT2, NYAP1, NYAP2, NYNRIN, OAF, OARD1, OAS1, OAS2, OAS3, OASL, OASL2P, OAT, OAZ1, OAZ2, OAZ3, OBI1, OBSCN, OBSCN-AS1, OBSL1, OCEL1, OCIAD1, OCIAD2, OCLN,
OCRL, ODAD1, ODAD2, ODAD3, ODAD4, ODC1, ODF2, ODF2L, ODR4, OFD1, OGA, OGDH, OGDHL, OGFOD1, OGFOD2, OGFOD3, OGFR, OGFRL1, OGG1, OGT, OIP5, OIP5-AS1, OLA1, OLFM1, OLFM2,
OLFM3, OLFML2B, OLFML3, OLIG2, OLMALINC, OLR1, OMA1, ONECUT1, ONECUT2, OOEP, OOEP-AS1, OPA1, OPA3, OPHN1, OPLAH, OPN3, OPRD1, OPRL1, OPRM1, OPTC, OPTN, OR10A4, OR10AE3P, OR10D3, OR10G9,
OR1AB1P, OR1E1, OR1E2, OR1I1, OR1X5P, OR2M4, OR2Q1P, OR2V2, OR2Z1, OR51B4, OR51B5, OR51E1, OR52E7P, OR52H2P, OR5AK2, OR5B10P, OR5BQ1P, OR5H2, OR6C69P, OR7E14P, OR7E47P, OR7E94P, OR9A1P, OR9G2P, OR9Q1,
ORAI1, ORAI3, ORC1, ORC2, ORC3, ORC4, ORC5, ORC6, ORM1, ORMDL1, ORMDL2, ORMDL3, OS9, OSBP, OSBP2, OSBPL10, OSBPL11, OSBPL1A, OSBPL3, OSBPL5, OSBPL6, OSBPL7, OSBPL8, OSBPL9, OSCAR,
OSCP1, OSER1, OSER1-DT, OSGEP, OSGEPL1, OSGEPL1-AS1, OSGIN1, OSGIN2, OSM, OSMR, OSR2, OST4, OSTC, OSTCP1, OSTF1, OSTM1, OTOA, OTOAP1, OTOF, OTOP2, OTP, OTUB1, OTUD1, OTUD3, OTUD4,
OTUD5, OTUD6B, OTUD6B-AS1, OTUD7A, OTUD7B, OTULIN, OTULIN-DT, OTULINL, OTX1, OVCA2, OVGP1, OVOL1-AS1, OVOS2P, OXA1L, OXA1L-DT, OXCT1, OXLD1, OXNAD1, OXR1, OXSM, OXSR1, OXTR, P2RX1, P2RX4, P2RX5,
P2RX5-TAX1BP3, P2RX6, P2RX7, P2RY1, P2RY2, P2RY6, P2RY8, P3H1, P3H2, P3H2-AS1, P3H3, P3H4, P4HA1, P4HA2, P4HA3, P4HB, P4HTM, PA2G4, PAAF1, PABIR1, PABIR2, PABIR3, PABPC1, PABPC1L, PABPC4,
PABPN1, PACC1, PACRG, PACRGL, PACS1, PACS2, PACSIN1, PACSIN2, PADI2, PADI4, PAEPP1, PAF1, PAFAH1B1, PAFAH1B2, PAFAH1B3, PAFAH2, PAG1, PAGE4, PAGE5, PAGR1, PAH, PAICS, PAIP1, PAIP2, PAIP2B,
PAK1, PAK1IP1, PAK2, PAK3, PAK4, PAK5, PAK6-AS1, PALB2, PALD1, PALLD, PALM, PALM2, PALMD, PALS1, PAM, PAM16, PAN2, PAN3, PANK1, PANK1-AS1, PANK2, PANK3, PANK4, PANO1, PANX1,
PANX2, PAOX, PAPLN, PAPOLA, PAPOLG, PAPPA, PAPSS1, PAPSS2, PAQR3, PAQR4, PAQR7, PAQR8, PAQR9, PAQR9-AS1, PARAIL, PARD3, PARD3B, PARD6A, PARD6B, PARD6G-AS1, PARG, PARGP1, PARK7, PARL, PARM1,
PARM1-AS1, PARN, PARP1, PARP10, PARP11, PARP11-AS1, PARP12, PARP14, PARP16, PARP2, PARP3, PARP4, PARP6, PARP8, PARP9, PARPBP, PARS2, PARVA, PARVB, PASD1, PASK, PATJ, PATL1, PATL1-DT, PATL2,
PATZ1, PAWR, PAWRP1, PAX5, PAX6, PAX8, PAX8-AS1, PAX9, PAXBP1, PAXBP1-AS1, PAXIP1, PAXIP1-DT, PBDC1, PBK, PBLD, PBRM1, PBX1, PBX1-AS1, PBX2, PBX3, PBX4, PC, PCAT19, PCAT7, PCBD1,
PCBD2, PCBP1, PCBP1-AS1, PCBP2, PCBP3, PCBP4, PCCA, PCCB, PCDH1, PCDH10, PCDH10-DT, PCDH18, PCDH19, PCDH7, PCDH8, PCDH9, PCDHA10, PCDHA11, PCDHA12, PCDHA13, PCDHA2, PCDHA5, PCDHA7, PCDHA8, PCDHAC1,
PCDHAC2, PCDHB13, PCDHB15, PCDHB16, PCDHB2, PCDHGA11, PCDHGA8, PCDHGA9, PCDHGB1, PCDHGB2, PCDHGB3, PCDHGB6, PCDHGB7, PCDHGC3, PCED1A, PCED1B, PCED1B-AS1, PCF11, PCGF1, PCGF2, PCGF3, PCGF3-AS1, PCGF5, PCGF6, PCID2,
PCIF1, PCK1, PCK2, PCLAF, PCLO, PCM1, PCMT1, PCMTD1, PCMTD2, PCNA, PCNP, PCNT, PCNX1, PCNX2, PCNX3, PCNX4, PCNX4-DT, PCOLCE, PCOLCE-AS1, PCOLCE2, PCOTH, PCP4, PCSK1, PCSK1N, PCSK2,
PCSK4, PCSK5, PCSK6, PCSK6-AS1, PCSK7, PCSK9, PCTP, PCYOX1, PCYOX1L, PCYT1A, PCYT1B, PDAP1, PDC-AS1, PDCD1, PDCD10, PDCD11, PDCD1LG2, PDCD2, PDCD2L, PDCD4, PDCD5, PDCD6, PDCD6IP, PDCD7, PDCL,
PDCL3, PDE11A, PDE1B, PDE1C, PDE2A, PDE2A-AS1, PDE3A, PDE3B, PDE4A, PDE4B, PDE4C, PDE4D, PDE4D-AS1, PDE4DIPP6, PDE5A, PDE6B, PDE6D, PDE7A, PDE7B, PDE7B-AS1, PDE8A, PDE9A, PDF, PDGFA, PDGFA-DT,
PDGFB, PDGFC, PDGFD, PDGFRA, PDGFRB, PDHA1, PDHB, PDHX, PDIA3, PDIA4, PDIA5, PDIA6, PDIK1L, PDK1, PDK2, PDK3, PDK4, PDLIM1, PDLIM2, PDLIM3, PDLIM4, PDLIM5, PDLIM7, PDP1, PDP2,
PDPK1, PDPR, PDPR2P, PDRG1, PDS5A, PDS5B, PDSS1, PDSS2, PDX1, PDXDC1, PDXDC2P, PDXDC2P-NPIPB14P, PDXK, PDXP, PDXP-DT, PDYN, PDYN-AS1, PDZD11, PDZD2, PDZD4, PDZD7, PDZD8, PDZD9, PDZK1, PDZK1IP1,
PDZRN3, PDZRN4, PEA15, PEA15-AS1, PEAK1, PEAK3, PEAR1, PEBP1, PEBP4, PECR, PEDS1, PEDS1-UBE2V1, PEF1, PEG10, PEG3, PELATON, PELI1, PELI2, PELI3, PELO, PELO-AS1, PELP1, PELP1-DT, PEMT, PENK,
PENK-AS1, PEPD, PER1, PER2, PER3, PERP, PES1, PET100, PET117, PEX1, PEX10, PEX11A, PEX11B, PEX11G, PEX12, PEX13, PEX14, PEX16, PEX19, PEX2, PEX26, PEX3, PEX39, PEX5, PEX5L,
PEX6, PEX7, PFAS, PFDN1, PFDN2, PFDN4, PFDN5, PFDN6, PFKFB2, PFKFB3, PFKFB3-AS1, PFKFB4, PFKL, PFKM, PFKP, PFKP-DT, PFN1, PFN2, PFN4, PGAM1, PGAM2, PGAM5, PGAP1, PGAP2, PGAP3,
PGAP4, PGAP6, PGBD1, PGBD2, PGBD4, PGBD5, PGCKA1, PGD, PGF, PGGHG, PGGT1B, PGK1, PGLS, PGLS-DT, PGLYRP2, PGM1, PGM2, PGM2L1, PGM3, PGP, PGPEP1, PGR, PGRMC1, PGRMC2, PGS1,
PHACTR1, PHACTR2, PHACTR4, PHAF1, PHAX, PHB1, PHB2, PHC1, PHC2, PHC3, PHETA1, PHF1, PHF10, PHF11, PHF12, PHF13, PHF14, PHF19, PHF2, PHF20, PHF20L1, PHF21A, PHF21B, PHF23, PHF24,
PHF3, PHF5A, PHF6, PHF7, PHF8, PHGDH, PHGR1, PHIP, PHKA1, PHKA2, PHKB, PHKG2, PHLDA1, PHLDA1-AS1, PHLDA2, PHLDA3, PHLDB1, PHLDB2, PHLDB3, PHLPP1, PHLPP2, PHOSPHO1, PHOSPHO2, PHOX2A, PHOX2B,
PHPT1, PHRF1, PHTF1, PHTF2, PHYH, PHYHIP, PHYHIPL, PHYKPL, PI16, PI3, PI4K2A, PI4K2B, PI4KA, PI4KB, PIANP, PIAS1, PIAS2, PIAS3, PIAS4, PIBF1, PICALM, PICART1, PICK1, PID1, PIDD1,
PIERCE1, PIERCE2, PIEZO1, PIEZO2, PIF1, PIGA, PIGB, PIGBOS1, PIGC, PIGF, PIGG, PIGH, PIGK, PIGL, PIGM, PIGN, PIGO, PIGO-AS1, PIGP, PIGQ, PIGR, PIGS, PIGT, PIGU, PIGV,
PIGW, PIGX, PIGZ, PIH1D1, PIH1D2, PIK3AP1, PIK3C2A, PIK3C2B, PIK3C3, PIK3CA, PIK3CA-DT, PIK3CB, PIK3CD, PIK3CD-AS2, PIK3IP1, PIK3R1, PIK3R2, PIK3R3, PIK3R4, PIK3R5, PIK3R5-DT, PIK3R6, PIKFYVE, PIM1, PIM2,
PIM3, PIMREG, PIN1, PIN1-DT, PIN4, PINK1, PINX1, PIP4K2A, PIP4K2B, PIP4K2C, PIP4P1, PIP4P2, PIP5K1A, PIP5K1B, PIP5K1C, PIP5KL1, PIPOX, PIR, PISD, PITHD1, PITPNA, PITPNA-AS1, PITPNB, PITPNC1, PITPNM1,
PITPNM2, PITPNM3, PITRM1, PITX1, PITX3, PIWIL2, PIWIL4, PJA1, PJA2, PJVK, PKD1, PKD1L2, PKD1P6, PKD2, PKD2L2, PKDCC, PKHD1, PKHD1L1, PKIA, PKIB, PKIG, PKLR, PKM, PKMP3, PKMYT1,
PKN1, PKN2, PKN2-AS1, PKN3, PKNOX1, PKNOX2, PKNOX2-DT, PKP2, PKP3, PKP4, PLA1A, PLA2G12A, PLA2G12B, PLA2G15, PLA2G2A, PLA2G4A, PLA2G4C, PLA2G4D, PLA2G4E-AS1, PLA2G6, PLAA, PLAAT1, PLAAT2, PLAAT3, PLAAT5,
PLAC8, PLAC9, PLAC9P1, PLAG1, PLAGL1, PLAGL2, PLAT, PLAU, PLAUR, PLB1, PLBD1, PLBD1-AS1, PLBD2, PLCB2, PLCB3, PLCB4, PLCD1, PLCD3, PLCD4, PLCE1-AS2, PLCG1, PLCG1-AS1, PLCH1, PLCH2, PLCL1,
PLCL2, PLCXD1, PLCXD2, PLCXD3, PLD1, PLD2, PLD3, PLD6, PLEC, PLEKHA1, PLEKHA3, PLEKHA4, PLEKHA5, PLEKHA6, PLEKHA7, PLEKHA8, PLEKHA8P1, PLEKHB1, PLEKHB2, PLEKHF1, PLEKHF2, PLEKHG1, PLEKHG2, PLEKHG3, PLEKHG4,
PLEKHG4B, PLEKHG5, PLEKHG6, PLEKHH1, PLEKHH2, PLEKHH3, PLEKHJ1, PLEKHM1, PLEKHM1P1, PLEKHM2, PLEKHM3, PLEKHO1, PLEKHO2, PLG, PLGLB2, PLGRKT, PLIN2, PLIN3, PLK1, PLK2, PLK3, PLK4, PLLP, PLOD1, PLOD2,
PLOD3, PLP2, PLPBP, PLPP1, PLPP2, PLPP3, PLPP4, PLPP5, PLPP6, PLPP7, PLPPR1, PLPPR2, PLPPR3, PLPPR5, PLRG1, PLS1, PLS3, PLSCR1, PLSCR2, PLSCR3, PLSCR4, PLSCR5, PLTP, PLVAP, PLXDC1,
PLXNA2, PLXNA3, PLXNA4, PLXNB1, PLXNB2, PLXNB3, PLXNC1, PLXNC1-AS1, PLXND1, PM20D1, PMAIP1, PMEL, PMEPA1, PMF1, PMF1-BGLAP, PMFBP1, PML, PMM1, PMP22, PMPCA, PMPCB, PMS1, PMS2, PMS2CL, PMS2P3,
PMS2P4, PMVK, PNCK, PNISR, PNKD, PNKP, PNMA1, PNMA2, PNMA8A, PNMA8B, PNMA8C, PNN, PNN-AS1, PNO1, PNOC, PNP, PNPLA2, PNPLA3, PNPLA6, PNPLA7, PNPLA8, PNPO, PNPT1, PNRC1, PNRC1-DT,
PNRC2, POC1A, POC1B-GALNT4, POC5, PODN, PODNL1, PODXL, PODXL2, POFUT1, POFUT2, POFUT3, POFUT4, POGK, POGLUT1, POGLUT2, POGLUT3, POGZ, POLA1, POLA2, POLB, POLD1, POLD2, POLD3, POLD4, POLDIP2,
POLDIP3, POLE, POLE2, POLE3, POLE4, POLG, POLG-DT, POLG2, POLH, POLI, POLK, POLL, POLM, POLN, POLQ, POLR1A, POLR1B, POLR1C, POLR1E, POLR1F, POLR1G, POLR1H, POLR1HASP, POLR2B, POLR2C,
POLR2D, POLR2E, POLR2F, POLR2F-AS1, POLR2G, POLR2H, POLR2I, POLR2J, POLR2J3-UPK3BL2, POLR2J4, POLR2K, POLR2L, POLR2M, POLR3A, POLR3B, POLR3C, POLR3D, POLR3E, POLR3F, POLR3G, POLR3GL, POLR3H, POLR3K, POLRMT, POM121,
POM121C, POM121L2, POMGNT1, POMGNT2, POMK, POMP, POMT1, POMT2, POMZP3, PON1, PON2, PON3, POP1, POP4, POP5, POP7, POPDC1, POPDC1-AS1, POPDC2, POPDC3, POR, PORCN, PORCN-DT, POT1, POTEH,
POU2AF1, POU2AF3, POU2F1, POU2F2, POU2F3, POU3F1, POU3F2, POU3F3, POU4F1, POU4F2, POU4F3, POU6F1, POU6F2, PPA1, PPA2, PPAN, PPAN-P2RY11, PPARA, PPARD, PPARG, PPARGC1A, PPARGC1B, PPAT, PPCDC, PPCS,
PPDPF, PPEF1, PPFIA1, PPFIA2, PPFIA2-AS1, PPFIA3, PPFIA4, PPFIBP1, PPFIBP2, PPHLN1, PPIA, PPIAP50, PPIAP68, PPIB, PPIC, PPID, PPIE, PPIEL, PPIF, PPIG, PPIH, PPIL1, PPIL2, PPIL3, PPIL4,
PPIL6, PPIP5K2, PPL, PPM1A, PPM1B, PPM1D, PPM1E, PPM1F, PPM1G, PPM1H, PPM1J, PPM1K, PPM1K-DT, PPM1L, PPM1M, PPM1N, PPME1, PPOX, PPP1CA, PPP1CB, PPP1CC, PPP1R10, PPP1R11, PPP1R12A, PPP1R12A-AS1,
PPP1R12B, PPP1R12C, PPP1R13B, PPP1R13B-DT, PPP1R13L, PPP1R14A, PPP1R14B, PPP1R14B-AS1, PPP1R14C, PPP1R14D, PPP1R15A, PPP1R15B, PPP1R16A, PPP1R16B, PPP1R18, PPP1R1A, PPP1R1B, PPP1R1C, PPP1R2, PPP1R21, PPP1R35, PPP1R35-AS1, PPP1R37, PPP1R3B, PPP1R3C,
PPP1R3D, PPP1R3E, PPP1R3F, PPP1R3G, PPP1R42, PPP1R7, PPP1R8, PPP1R9A, PPP1R9B, PPP2CA, PPP2CB, PPP2R1A, PPP2R1B, PPP2R2A, PPP2R2C, PPP2R2D, PPP2R3A, PPP2R3B, PPP2R3C, PPP2R5A, PPP2R5B, PPP2R5C, PPP2R5D, PPP2R5E, PPP3CA,
PPP3CA-DT, PPP3CB, PPP3CB-AS1, PPP3CC, PPP3R1, PPP3R2, PPP4C, PPP4R1, PPP4R2, PPP4R3A, PPP4R3B, PPP4R3B-DT, PPP4R4, PPP5C, PPP5D1P, PPP6C, PPP6R1, PPP6R2, PPP6R3, PPRC1, PPT1, PPT2, PPT2-EGFL8, PPTC7, PPWD1

Factor: REST (RE1 silencing transcription factor)
